Organism: Aspergillus nidulans FGSC A4
Source: Gene Ontology annotations
Aspect: cellular component
Evidence codes: IBA biological aspect of ancestor; IEA electronic annotation

Genes annotated directly (2):
- ANIA_01074: part of, IBA; IEA
- ANIA_01198: part of, IEA

GO term: glycine cleavage complex
A protein complex that catalyzes the reversible oxidation of glycine. In E. coli, it has four components: dihydrolipoamide dehydrogenase, glycine dehydrogenase (decarboxylating), lipoyl-GcvH-protein and aminomethyltransferase, also known as L, P, H, and T.
Identifier: GO:0005960
Synonyms: glycine cleavage system; glycine decarboxylase complex; glycine dehydrogenase (decarboxylating) complex; glycine synthase complex
Parent terms: is a oxidoreductase complex; is a transferase complex
